Organism: Homo sapiens
Source: ScType database
Tissue: Hippocampus

Expressed markers (6):
RXFP1, GRM4, NREP, NPSR1, CHRM2, GSG1L

Cell type: VGLUT2 Neurons, Hippocampus
